Human alphaherpesvirus 1 strain 17: curated Gene Ontology annotations
Source: UniProt-GOA
Evidence codes: EXP inferred from experiment; IC inferred by curator; IDA direct assay; IGI genetic interaction; IMP mutant phenotype; IPI physical interaction; ISS sequence or structural similarity; NAS non-traceable author statement; TAS traceable author statement

DNA-templated viral transcription (biological process, GO:0039695)
- UL48 (Tegument protein VP16): involved in, IDA PMID:8284200
- ICP4 (Major viral transcription factor ICP4): involved in, ISS

adhesion of symbiont to host via host extracellular matrix (biological process, GO:0141018)
- gC (Envelope glycoprotein C): involved in, EXP PMID:1847438

bidirectional double-stranded viral DNA replication (biological process, GO:0039686)
- DBP (Major DNA-binding protein): involved in, IDA PMID:10823882
- UL9 (Replication origin-binding protein): involved in, IDA PMID:10823882
- UL8 (DNA helicase/primase complex-associated protein): involved in, IDA PMID:2536095
- HELI (DNA replication helicase): involved in, IDA PMID:1309257
- UL42 (DNA polymerase processivity factor): involved in, IDA PMID:2173776
- UL52 (DNA primase): involved in, IDA PMID:8189507
- UL30 (DNA polymerase catalytic subunit): involved in, IDA PMID:2553735

biological process involved in interaction with host (biological process, GO:0051701)
- UL48: involved in, IDA in interaction with taxon 9606 PMID:15254172

exit of virus from host cell nucleus by nuclear egress (biological process, GO:0046802)
- NEC2 (Nuclear egress protein 2): involved in, IDA PMID:11507225
- NEC1 (Nuclear egress protein 1): involved in, IDA PMID:11507225

fusion of virus membrane with host plasma membrane (biological process, GO:0019064)
- gD (Envelope glycoprotein D): involved in, IDA PMID:11277703

intracellular transport of virus (biological process, GO:0075733)
- US9 (Envelope protein US9): involved in, IMP PMID:23322573

microtubule-dependent intracellular transport of viral material towards cell periphery (biological process, GO:0039701)
- UL37 (Inner tegument protein): involved in, IDA PMID:23269794

negative regulation of protein import into nucleus (biological process, GO:0042308)
- US3 (Serine/threonine-protein kinase US3): involved in, IDA (part of symbiont-mediated suppression of host cytoplasmic pattern recognition receptor signaling pathway; has input UniProtKB:Q14653) PMID:24049179

negative regulation of protein localization to nucleus (biological process, GO:1900181)
- US3: involved in, IDA (part of symbiont-mediated suppression of host NF-kappaB cascade; has input UniProtKB:Q04206) PMID:24807716

negative regulation of transporter activity (biological process, GO:0032410)
- US12 (ICP47 protein): involved in, IDA PMID:10521276

nuclear capsid assembly (biological process, GO:0039708)
- UL36 (Large tegument protein deneddylase): involved in, IMP PMID:17715218
- UL26 (Capsid scaffolding protein): involved in, IDA PMID:11752158

positive regulation of DNA-templated transcription (biological process, GO:0045893)
- UL48: involved in, IMP PMID:9425125

positive regulation of protein catabolic process (biological process, GO:0045732)
- ICP0 (E3 ubiquitin-protein ligase ICP0): involved in, TAS PMID:15247261

positive regulation of transcription by RNA polymerase II (biological process, GO:0045944)
- UL48: involved in, IGI with UniProtKB:P14859 PMID:11380252

protein polyubiquitination (biological process, GO:0000209)
- ICP0: involved in, IDA PMID:15247261

protein-containing complex assembly (biological process, GO:0065003)
- UL48: involved in, IDA PMID:10398682; involved in, IMP PMID:9199328

regulation of viral transcription (biological process, GO:0046782)
- UL48: involved in, IMP PMID:9199328

release from viral latency (biological process, GO:0019046)
- ICP0: involved in, TAS PMID:15247261

response to type I interferon (biological process, GO:0034340)
- ICP0: involved in, IDA PMID:16873258
- ICP4: involved in, IDA PMID:16873258

symbiont entry into host cell (biological process, GO:0046718)
- gD: involved in, IDA PMID:22146396

symbiont-mediated degradation of host mRNA (biological process, GO:0039595)
- UL41 (Virion host shutoff protein): involved in, EXP PMID:16477041

symbiont-mediated disruption of host cell PML body (biological process, GO:0075342)
- ICP0: involved in, IDA in interaction with taxon 9606 PMID:20106921

symbiont-mediated perturbation of host cell cycle progression (biological process, GO:0044071)
- US11 (Accessory factor US11): involved in, NAS PMID:14990717

symbiont-mediated perturbation of host defense response (biological process, GO:0052031)
- UL2 (Uracil-DNA glycosylase): involved in, IDA in interaction with taxon 9606 PMID:40461648

symbiont-mediated perturbation of host microtubule cytoskeleton (biological process, GO:0141028)
- US12: involved in, EXP PMID:15795259

symbiont-mediated perturbation of host transcription (biological process, GO:0052026)
- US11: involved in, NAS PMID:14990717

symbiont-mediated perturbation of host translation (biological process, GO:0019057)
- UL41: involved in, EXP PMID:12163576

symbiont-mediated suppression of host NF-kappaB cascade (biological process, GO:0085034)
- US3: involved in, IDA PMID:24807716

symbiont-mediated suppression of host PKR/eIFalpha signaling (biological process, GO:0039580)
- UL13 (Serine/threonine-protein kinase UL13): involved in, EXP PMID:32221365
- US11: involved in, IDA PMID:23115300

symbiont-mediated suppression of host T-cell mediated immune response (biological process, GO:0052085)
- US3: involved in, IDA PMID:25907557

symbiont-mediated suppression of host antigen processing and presentation of peptide antigen via MHC class I (biological process, GO:0046776)
- US12: involved in, IDA PMID:7760936

symbiont-mediated suppression of host autophagy (biological process, GO:0140321)
- US11: involved in, IDA PMID:31189704; involved in, IDA PMID:35853963; involved in, IDA PMID:23115300

symbiont-mediated suppression of host cGAS-STING signal transduction (biological process, GO:0141074)
- UL21 (Tegument protein UL21): involved in, IDA PMID:36343628

symbiont-mediated suppression of host chemokine signal transduction pathway (biological process, GO:0141135)
- gG (Envelope glycoprotein G): involved in, EXP PMID:25625471

symbiont-mediated suppression of host cytoplasmic pattern recognition receptor signaling pathway (biological process, GO:0039537)
- UL36: involved in, IDA PMID:32383759
- UL37: involved in, IDA PMID:27866900; involved in, IDA PMID:30092200
- US3: involved in, IDA PMID:24049179

symbiont-mediated suppression of host cytoplasmic pattern recognition receptor signaling pathway via inhibition of IRF3 activity (biological process, GO:0039548)
- ICP0: involved in, IDA in interaction with taxon 9606 PMID:14747533

symbiont-mediated suppression of host cytoplasmic pattern recognition receptor signaling pathway via inhibition of RIG-I activity (biological process, GO:0039540)
- US11: involved in, EXP PMID:22301138
- UL37: involved in, IDA PMID:27866900
- US3: involved in, IDA PMID:34935440

symbiont-mediated suppression of host innate immune response (biological process, GO:0052170)
- UL49 (Tegument protein VP22): involved in, IDA PMID:29793952; involved in, IDA PMID:34015248

symbiont-mediated suppression of host mRNA transcription via inhibition of RNA polymerase II activity (biological process, GO:0039523)
- ICP22 (Transcriptional regulator ICP22): involved in, IDA PMID:25233083

symbiont-mediated suppression of host type I interferon-mediated signaling pathway (biological process, GO:0039502)
- ICP0: involved in, IDA PMID:34759314

symbiont-mediated suppression of host-directed shutoff of host translation (biological process, GO:0141154)
- ICP34.5 (Neurovirulence factor ICP34.5): involved in, EXP PMID:8523596

ubiquitin-dependent protein catabolic process (biological process, GO:0006511)
- ICP0: involved in, IDA PMID:39589886

viral budding from Golgi membrane (biological process, GO:0046760)
- UL11 (Cytoplasmic envelopment protein 3): involved in, IDA PMID:16928743

viral budding from nuclear membrane (biological process, GO:0046765)
- NEC2: involved in, IDA PMID:11507225
- NEC1: involved in, IDA PMID:11507225

5'-3' exonuclease activity (molecular function, GO:0008409)
- UL30: enables, IDA PMID:2553735

DNA binding (molecular function, GO:0003677)
- UL48: enables, IDA (has input ENSEMBL:ENSG00000143190) PMID:9199328; enables, IDA PMID:10398682
- DBP: enables, IDA PMID:3046118
- UL42: enables, IDA PMID:18178550
- ICP4: enables, EXP PMID:28505309

DNA polymerase activity (molecular function, GO:0034061)
- UL30: enables, IDA PMID:16775312

DNA polymerase processivity factor activity (molecular function, GO:0030337)
- UL42: enables, IDA PMID:2173776; enables, IDA PMID:16775312

DNA replication origin binding (molecular function, GO:0003688)
- UL9: enables, IDA PMID:2170367

DNA-binding transcription factor activity (molecular function, GO:0003700)
- UL48: enables, IMP PMID:9425125

DNA-binding transcription factor binding (molecular function, GO:0140297)
- UL48: enables, IPI with UniProtKB:Q6IBA2 PMID:16605275

RNA polymerase II cis-regulatory region sequence-specific DNA binding (molecular function, GO:0000978)
- UL48: enables, IDA PMID:11380252

RNA-DNA hybrid ribonuclease activity (molecular function, GO:0004523)
- UL30: enables, IDA PMID:2553735

TAP binding (molecular function, GO:0046977)
- US12: enables, IDA (has input UniProtKB:Q03518; has input UniProtKB:Q03519) PMID:10521276; enables, IPI with UniProtKB:Q03518, UniProtKB:Q03519 PMID:9109681

complement binding (molecular function, GO:0001848)
- gC: enables, IPI with UniProtKB:P01024 PMID:7483825; enables, IPI with UniProtKB:Q9XS82 PMID:7483825

core promoter sequence-specific DNA binding (molecular function, GO:0001046)
- UL48: enables, IMP PMID:9425125

deubiquitinase activity (molecular function, GO:0101005)
- UL36: enables, IDA (part of symbiont-mediated suppression of host cytoplasmic pattern recognition receptor signaling pathway; occurs in host cell cytoplasm; has input UniProtKB:Q86WV6; directly negatively regulates 2',3'-cyclic GMP-AMP binding) PMID:32383759

endopeptidase activity (molecular function, GO:0004175)
- US11: enables, IDA (part of symbiont-mediated suppression of host autophagy; directly positively regulates cysteine-type endopeptidase activity) PMID:35853963

identical protein binding (molecular function, GO:0042802)
- UL37: enables, IPI with UniProtKB:P10221 PMID:16014918
- UL26: enables, IPI with UniProtKB:P10210 PMID:9188587
- gE (Envelope glycoprotein E): enables, IPI with UniProtKB:P04488 PMID:16646632

lipid binding (molecular function, GO:0008289)
- US12: enables, IDA (has input ChEBI:45240) PMID:9109681; enables, EXP (has input ChEBI:84519; has input ChEBI:60523; has input ChEBI:73246) PMID:9109681

molecular function activator activity (molecular function, GO:0140677)
- UL48: enables, EXP PMID:15654739; enables, EXP PMID:18630911; enables, EXP PMID:9271577

molecular sequestering activity (molecular function, GO:0140313)
- US12: enables, IDA (part of symbiont-mediated suppression of host antigen processing and presentation of peptide antigen via MHC class I; has input UniProtKB:Q03518; has input UniProtKB:Q03519; directly negatively regulates ABC-type peptide antigen transporter activity) PMID:7760936; enables, IDA (has input UniProtKB:Q03518) PMID:10521276; enables, IDA (has input UniProtKB:Q03518; has input UniProtKB:Q03519) PMID:9109681
- US11: enables, IDA (part of symbiont-mediated suppression of host autophagy; occurs in host cell cytoplasm; has input UniProtKB:P36406; directly negatively regulates ubiquitin protein ligase activity) PMID:31189704

nuclease activity (molecular function, GO:0004518)
- UL12 (Alkaline nuclease): enables, IDA PMID:15994834

phospholipid binding (molecular function, GO:0005543)
- US12: enables, IDA PMID:10521276

protein asparagine deamidase activity (molecular function, GO:0160260)
- UL37: enables, EXP PMID:27866900; enables, EXP PMID:30092200

protein binding (molecular function, GO:0005515)
- ICP0: enables, IDA PMID:15247261; enables, IPI with UniProtKB:O15379 PMID:15194749; enables, IPI with UniProtKB:P56524 PMID:15194749
- UL48: enables, IPI with UniProtKB:P10230 PMID:16014918; enables, IPI with UniProtKB:P10233 PMID:16014918; enables, IPI with UniProtKB:P10225 PMID:17620619
- TRM2 (Tripartite terminase subunit 2): enables, IPI with UniProtKB:P04295 PMID:16731912; enables, IPI with UniProtKB:P10212 PMID:16731912; enables, IPI with UniProtKB:P04295 PMID:17035316
- MCP (Major capsid protein): enables, IPI with UniProtKB:P10210 PMID:12634364; enables, IPI with UniProtKB:P10210 PMID:8523566; enables, IPI with UniProtKB:P10210 PMID:9188587
- UL36: enables, IPI with UniProtKB:P10209 PMID:17715218; enables, IPI with UniProtKB:P10221 PMID:16014918
- gK (Envelope glycoprotein K): enables, IPI with UniProtKB:P10204 PMID:18434401; enables, IPI with UniProtKB:P10204 PMID:24760889
- ICP34.5: enables, IPI with UniProtKB:P62136 PMID:18068675
- TRM3 (Tripartite terminase subunit 3): enables, IPI with UniProtKB:P10212 PMID:11086131; enables, IPI with UniProtKB:P10212 PMID:16731912; enables, IPI with UniProtKB:P10217 PMID:16731912
- US11: enables, IPI with UniProtKB:P19525 (occurs in cytoplasm; occurs in ribosome) PMID:11836380; enables, IPI with UniProtKB:O95786 PMID:22301138; enables, IPI with UniProtKB:Q9BYX4 PMID:22301138
- NEC2: enables, IPI with UniProtKB:P02545 PMID:15140953
- UL37: enables, IPI with UniProtKB:P10220 PMID:16014918; enables, IPI with UniProtKB:Q9Y4K3 PMID:18682563
- UL16 (Cytoplasmic envelopment protein 2): enables, IPI with UniProtKB:P04289 PMID:14557627; enables, IPI with UniProtKB:P04289 PMID:16014918
- UL49: enables, IPI with UniProtKB:P06492 PMID:16014918; enables, IPI with UniProtKB:P06492 PMID:17620619
- UL41: enables, IPI with UniProtKB:P06492 PMID:17620619
- UL9: enables, IPI with UniProtKB:P09884 PMID:7644508; enables, IPI with UniProtKB:P10226 PMID:9454723
- RIR1 (Ribonucleoside-diphosphate reductase large subunit): enables, IPI with UniProtKB:Q9Y572 PMID:33348174; enables, IPI with UniProtKB:Q9H171 PMID:33348174
- UL8: enables, IPI with UniProtKB:P04293 PMID:9261356
- UL26: enables, IPI with UniProtKB:P06491 PMID:12634364; enables, IPI with UniProtKB:P06491 PMID:8523566; enables, IPI with UniProtKB:P06491 PMID:9188587
- UL20 (Protein UL20): enables, IPI with UniProtKB:P68331 PMID:18434401; enables, IPI with UniProtKB:P68331 PMID:24760889
- UL42: enables, IPI with UniProtKB:P04293 PMID:16775312; enables, IPI with UniProtKB:P19838 PMID:23636254; enables, IPI with UniProtKB:P19838-PRO_0000030311 PMID:23636254
- UL46 (Tegument protein UL46): enables, IPI with UniProtKB:P06492 PMID:16014918
- NEC1: enables, IPI with UniProtKB:P02545 PMID:15140953
- gE: enables, IPI with UniProtKB:P01857-1 PMID:16646632
- gD: enables, IPI with UniProtKB:Q9GL76 PMID:11277703; enables, IPI with UniProtKB:Q15223 PMID:11277703
- UL30: enables, IPI with UniProtKB:P10226 PMID:16775312; enables, IPI with UniProtKB:P10226 PMID:8380085; enables, IPI with UniProtKB:P10192 PMID:9261356
- UL54 (mRNA export factor): enables, IPI with UniProtKB:P37198 PMID:22334672; enables, IPI with UniProtKB:Q9UBU9 (occurs in nuclear periphery) PMID:22334672; enables, IPI with UniProtKB:P08392 PMID:8995681
- UL11: enables, IPI with UniProtKB:P10200 PMID:14557627; enables, IPI with UniProtKB:P10200 PMID:16014918
- ICP4: enables, IPI with UniProtKB:P35268 PMID:11145900; enables, IPI with UniProtKB:P10238 PMID:8995681
- UL32 (Packaging protein UL32): enables, IPI with UniProtKB:F8RFH0 PMID:19730696
- CVC2 (Capsid vertex component 2): enables, IPI with UniProtKB:H0YL14 PMID:21667337; enables, IPI with UniProtKB:P10220 PMID:17715218
- TRM1 (Tripartite terminase subunit 1): enables, IPI with UniProtKB:P04295 PMID:11086131; enables, IPI with UniProtKB:P04295 PMID:16731912; enables, IPI with UniProtKB:P10217 PMID:16731912

protein sequestering activity (molecular function, GO:0140311)
- US3: enables, IDA (part of symbiont-mediated suppression of host T-cell mediated immune response; occurs in T cell; occurs in host cell cytoplasm; has input UniProtKB:O43561; directly negatively regulates signaling receptor complex adaptor activity) PMID:25907557

protein serine kinase activity (molecular function, GO:0106310)
- US3: enables, EXP PMID:34935440; enables, EXP PMID:24049179

protein serine/threonine kinase activity (molecular function, GO:0004674)
- US3: enables, IDA (part of symbiont-mediated suppression of host cytoplasmic pattern recognition receptor signaling pathway; part of negative regulation of protein import into nucleus; has input UniProtKB:Q14653) PMID:24049179; enables, IDA (part of symbiont-mediated suppression of host NF-kappaB cascade; part of negative regulation of protein localization to nucleus; occurs in host cell cytoplasm; has input UniProtKB:Q04206; directly negatively regulates nuclear import signal receptor activity) PMID:24807716; enables, IDA (occurs in host cell cytoplasm; directly negatively regulates ubiquitin protein ligase activity) PMID:31801859

protein-glutamine glutaminase activity (molecular function, GO:0050568)
- UL37: enables, IDA (part of symbiont-mediated suppression of host cytoplasmic pattern recognition receptor signaling pathway; has input UniProtKB:O95786; directly negatively regulates pattern recognition receptor activity) PMID:27866900; enables, IDA (part of symbiont-mediated suppression of host cytoplasmic pattern recognition receptor signaling pathway; has input UniProtKB:Q8N884; directly negatively regulates 2',3'-cyclic GMP-AMP synthase activity) PMID:30092200

receptor ligand activity (molecular function, GO:0048018)
- gD: enables, IDA (part of symbiont entry into host cell; has input UniProtKB:Q15223) PMID:22146396

structural constituent of virion (molecular function, GO:0039660)
- UL48: enables, IDA PMID:10398682

transcription coactivator activity (molecular function, GO:0003713)
- UL48: enables, IDA PMID:11380252

ubiquitin protein ligase activity (molecular function, GO:0061630)
- ICP0: enables, IDA (occurs in host cell nucleus; directly negatively regulates DNA binding; directly negatively regulates protein-macromolecule adaptor activity) PMID:15247261; enables, IDA (has input UniProtKB:Q9Y6X9; part of ubiquitin-dependent protein catabolic process; occurs in host cell PML body) PMID:39589886; enables, EXP PMID:32001251

ubiquitin-protein transferase activity (molecular function, GO:0004842)
- ICP0: enables, IDA PMID:15247261

uracil DNA N-glycosylase activity (molecular function, GO:0004844)
- UL2: enables, EXP PMID:8391260

DNA polymerase complex (cellular component, GO:0042575)
- UL42: part of, IDA (has input UniProtKB:P04293) PMID:2173776
- UL30: part of, IDA (has input UniProtKB:P10226) PMID:2173776

endoplasmic reticulum membrane (cellular component, GO:0005789)
- US12: is active in, IC PMID:16835230

host cell Golgi apparatus (cellular component, GO:0044177)
- UL51 (Tegument protein UL51): located in, EXP PMID:12584344
- UL49: located in, EXP PMID:19279114
- gD: located in, EXP PMID:31921110

host cell Golgi membrane (cellular component, GO:0044178)
- UL56 (Protein UL56): located in, ISS
- UL20: located in, EXP PMID:15254173
- UL11: located in, EXP PMID:11711612; located in, EXP PMID:10954570

host cell PML body (cellular component, GO:0075341)
- ICP0: is active in, IDA PMID:39589886

host cell cytoplasm (cellular component, GO:0030430)
- US12: located in, EXP PMID:8187174
- UL48: located in, IDA in interaction with taxon 9606 PMID:15254172
- UL36: is active in, IDA PMID:32383759; located in, EXP PMID:23186167; located in, EXP PMID:18385239
- UL51: located in, EXP PMID:12584344; located in, EXP PMID:32699089
- ICP34.5: located in, ISS
- US11: is active in, IDA PMID:31189704; located in, IDA PMID:20633584
- UL7 (Cytoplasmic envelopment protein 1): located in, EXP PMID:25552711
- UL37: is active in, IDA PMID:20505007; located in, EXP PMID:7856080
- UL16: located in, EXP PMID:17855514
- US3: is active in, IDA PMID:24807716; is active in, IC (part of T cell) PMID:25907557; is active in, IC PMID:31801859
- UL49: located in, EXP PMID:1312128; located in, EXP PMID:18353954; located in, EXP PMID:19279114
- UL21: located in, EXP PMID:11733033
- UL46: located in, EXP PMID:28592536
- UL54: located in, EXP PMID:9501050
- UL47 (Tegument protein UL47): located in, EXP PMID:17166902; located in, EXP PMID:18715912

host cell cytoplasmic vesicle (cellular component, GO:0044161)
- UL48: located in, IDA in interaction with taxon 9606 PMID:15254172

host cell junction (cellular component, GO:0044156)
- gI (Envelope glycoprotein I): located in, EXP PMID:11134295; located in, EXP PMID:16537585

host cell mitochondrion (cellular component, GO:0033650)
- UL12: located in, EXP PMID:19129438

host cell nuclear inner membrane (cellular component, GO:0044201)
- gM (Envelope glycoprotein M): located in, EXP PMID:17079321

host cell nuclear membrane (cellular component, GO:0044200)
- UL20: located in, EXP PMID:15254173

host cell nucleolus (cellular component, GO:0044196)
- US11: located in, IDA PMID:20633584

host cell nucleus (cellular component, GO:0042025)
- US12: located in, EXP PMID:8187174
- ICP0: located in, NAS PMID:15247261
- UL48: located in, ISS; located in, IDA in interaction with taxon 9606 PMID:15254172
- UL36: located in, EXP PMID:17715218; located in, EXP PMID:18385239
- ICP34.5: located in, ISS
- TRM3: located in, EXP PMID:17392365
- US11: located in, IDA PMID:20633584
- UL37: located in, EXP PMID:7856080; located in, EXP PMID:17223150
- DBP: located in, IDA PMID:6323024; located in, EXP PMID:26676794
- UL16: located in, EXP PMID:17855514
- ICP22: located in, IDA PMID:10233976; located in, EXP PMID:24741100; located in, EXP PMID:16877770
- UL49: located in, EXP PMID:15795259; located in, EXP PMID:18353954; located in, EXP PMID:11967313
- UL9: located in, IDA PMID:12083331
- UL12: located in, EXP PMID:15078942; located in, EXP PMID:3032315
- UL21: located in, EXP PMID:11733033
- UL8: located in, IDA PMID:1312116
- UL26: located in, IDA in interaction with taxon 9606 PMID:25609143
- HELI: located in, IDA PMID:1312116
- CVC1 (Capsid vertex component 1): located in, EXP PMID:10752563
- UL42: located in, IDA PMID:19053255
- UL52: located in, IDA PMID:1312116; located in, EXP PMID:8811024
- UL2: located in, EXP PMID:8391260
- SCP (Small capsomere-interacting protein): located in, EXP PMID:15117959
- UL30: located in, IDA PMID:10891416
- UL54: located in, EXP PMID:9501050; located in, EXP PMID:26062451
- UL47: located in, EXP PMID:17166902; located in, EXP PMID:21734045; located in, EXP PMID:18715912

host cell perinuclear region of cytoplasm (cellular component, GO:0044220)
- UL48: located in, IDA in interaction with taxon 9606 PMID:15254172
- gM: located in, IDA in interaction with taxon 9606 PMID:25609143

host cell plasma membrane (cellular component, GO:0020002)
- gI: located in, EXP PMID:16537585
- gB (Envelope glycoprotein B): located in, EXP PMID:17686835
- gL (Envelope glycoprotein L): located in, EXP PMID:25746217
- UL46: located in, EXP PMID:18452963
- UL11: located in, EXP PMID:11711612

nuclear viral factory (cellular component, GO:0039715)
- DBP: located in, IDA PMID:26676794

replication compartment (cellular component, GO:0046809)
- UL48: located in, IDA in interaction with taxon 9606 PMID:15254172

transcription regulator complex (cellular component, GO:0005667)
- UL48: part of, IMP PMID:11711630

viral capsid (cellular component, GO:0019028)
- TRX1 (Triplex capsid protein 1): part of, IDA PMID:23408623
- TRX2 (Triplex capsid protein 2): part of, IDA PMID:23408623

viral envelope (cellular component, GO:0019031)
- gD: located in, IDA PMID:25609143

viral tegument (cellular component, GO:0019033)
- ICP0: part of, IDA PMID:23408623
- UL48: located in, ISS; located in, IDA PMID:25609143
- UL36: part of, IDA PMID:23408623; located in, EXP PMID:18596102; located in, IDA PMID:25609143
- UL51: located in, EXP PMID:32699089; located in, EXP PMID:18596102
- UL7: located in, EXP PMID:22158881
- UL37: part of, IDA PMID:23408623; located in, EXP PMID:7856080; located in, IDA PMID:25609143
- UL16: located in, EXP PMID:17855514
- US3: part of, IDA PMID:23408623
- UL49: located in, EXP PMID:18596102; located in, EXP PMID:8659129
- UL21: located in, EXP PMID:18596102
- UL46: located in, EXP PMID:18596102
- UL47: located in, EXP PMID:2177087
- UL11: located in, EXP PMID:1312117; located in, EXP PMID:18596102
- ICP4: part of, IDA PMID:23408623

virion membrane (cellular component, GO:0055036)
- gI: located in, EXP PMID:18596102
- gB: located in, EXP PMID:17686835
- gN (Envelope glycoprotein N): located in, EXP PMID:18596102
- gL: located in, EXP PMID:18596102
- gD: located in, ISS
